# PMC4841025 F7

Organism: Homo sapiens
Source: Enrichr library PFOCR Pathways 2023
Set type: genes read from a pathway figure of a published paper
Resource: https://pfocr.wikipathways.org/

Genes (13):
- ACACB (acetyl-CoA carboxylase beta)
- CHUK (component of inhibitor of nuclear factor kappa B kinase complex)
- JAK2 (Janus kinase 2)
- LEP (leptin)
- MTOR (mechanistic target of rapamycin kinase)
- PPARA (peroxisome proliferator activated receptor alpha)
- PRKCA (protein kinase C alpha)
- PRKCE (protein kinase C epsilon)
- SOCS3 (suppressor of cytokine signaling 3)
- STAT3 (signal transducer and activator of transcription 3)
- TEF (TEF transcription factor, PAR bZIP family member)
- TNF (tumor necrosis factor)
- TRAF2 (TNF receptor associated factor 2)

Study: PMC4841025
